Organism: Homo sapiens
Source: Harmonizome dataset GeneRIF Biological Term Annotations
Set type: biological term
Association: gene-biological term associations from literature-supported statements describing functions of genes
Measurement: association by literature curation

Genes (11):
AKT1, ANXA1, CALM1, CCL18, FANCG, GSK3B, GSTM2, NCK1, PIK3CA, PITPNM3, SNAI1

Set: stabilising
